Organism: Homo sapiens
Source: Harmonizome dataset PID Pathways
Set type: pathway
Association: protein-pathway associations from curated pathways
Measurement: association by literature curation

Genes (51):
ABL1, ADA, AEN, BAX, BBC3, CABLES1, CDKN1A, CHUK, CLCA2, DHRS3, DICER1, EGR2, EP300, EVPL, FAS, FDXR, FLOT2, GADD45A, GDF15, GPX2, HBP1, IGFBP3, IKBKB, ITCH, ITGA3,
ITGB4, JAG1, MDM2, MFGE8, NOC2L, NQO1, OGG1, PERP, PLK1, PMAIP1, PML, PRKCD, S100A2, SERPINB5, SHH, SMARCD3, SP1, SPATA18, SSPOP, SSRP1, TFAP2C, TP53I3, TRAF4, VDR, WWP1,
YWHAQ

Set: Validated transcriptional targets of TAp63 isoforms
Link: http://public.ndexbio.org/#/network/82e8ee19-6196-11e5-8ac5-06603eb7f303
